Organism: Homo sapiens
Source: DisGeNET, all sources
Class: Disease or Syndrome

Score 0.3 or more (3):
PAX3, MITF, SNAI2

Score 0.1 to 0.3 (1):
AEBP2

Score below 0.1, mostly text-mined (12):
WFS1, RET, EDNRB, ABO, ASS1, EYA4, FN1, GJB2, SERPINF2, SOX10, DCTN6, CISD2

Disease: Waardenburg Syndrome Type 1
UMLS: C1847800
